ATXN1
Homo sapiens, Harmonizome dataset Pathway Commons Protein-Protein Interactions

ataxin 1. The autosomal dominant cerebellar ataxias (ADCA) are a heterogeneous group of neurodegenerative disorders characterized by progressive degeneration of the cerebellum, brain stem and spinal cord. Clinically, ADCA has been divided into three groups: ADCA types I-III. ADCAI is genetically heterogeneous, with five genetic loci, designated spinocerebellar ataxia (SCA) 1, 2, 3, 4 and 6, being assigned to five different chromosomes. ADCAII, which always presents with retinal degeneration (SCA7), and ADCAIII often referred to as the `pure' cerebellar syndrome (SCA5), are most likely homogeneous disorders. Several SCA genes have been cloned and shown to contain CAG repeats in their coding regions. ADCA is caused by the expansion of the CAG repeats, producing an elongated polyglutamine tract in the corresponding protein. The expanded repeats are variable in size and unstable, usually increasing in size when transmitted to successive generations. The function of the ataxins is not known. This locus has been mapped to chromosome 6, and it has been determined that the diseased allele contains 41-81 CAG repeats, compared to 6-39 in the normal allele, and is associated with spinocerebellar ataxia type 1 (SCA1). At least two transcript variants encoding the same protein have been found for this gene. [provided by RefSeq, Jan 2010] (NCBI Entrez Gene Database, 6310)

Link: http://www.ncbi.nlm.nih.gov/gene/6310
Set type: interacting protein
Association: protein-protein associations from low-throughput or high-throughput protein-protein interaction data
Measurement: association by data aggregation

Genes (262):
SLC51A CRY2 FAR1 WNK2 TCAP HPCAL1 USP7 LRSAM1 MAGEB2 TTC19 ZHX3 YY1AP1 ATXN1L ZNF488 PRKACA CIRBP LPAR2 TP53I11 MAGEB6 KLHL8 DNAJA3 PIM2 SYBU TENT5A WNK1
VSTM2L RORA CDIP1 TRIM38 ZC3H7B RBFOX1 HEYL NR4A1 ATF5 HDAC3 NUTM2B R3HDM1 SV2A EIF1B KCNAB2 CRK SAR1A YWHAZ RBM26 UBE2E1 TCTA NCAM1 PRDM1 TMX2 ZNF276
SUMO1 METTL17 UBC PRRC2A BRD10 DIXDC1 CCDC136 ANP32A SREBF2 RAD54L2 STUB1 FDPS UBAP2L FHL2 CLASRP HSPA8 KIAA1549L SETD2 PLEKHA5 PIAS1 ATXN2 MBP PHPT1 ADD3 EFEMP2
RCC1L CFL1 TSC1 EHMT1 ZHX1 ELP5 LDB1 MATN2 POMP PSPH AKT1 APBB1 ACACA FAM193B LITAF SUMO3 DMPK USP54 RNF4 ZC3H10 KIF22 ATP6V0D1 IGF2R NPHP3 PLEKHB1
SMARCC2 HNRNPLL NUDT21 GMEB2 SIX5 OPCML BLTP3B ZYX HDAC4 STAM2 MYEF2 UHRF2 NLK PML ZSCAN1 FOSL1 HACL2 HIVEP1 ASNS KLF11 HSFX1 HSPA4 BATF2 WASHC2C NCOR1
MED15 SLC25A51 TOMM20 C1orf94 SPEN CRIP2 CLEC4F CCNK NUMBL PQBP1 RHOXF2 HEY2 EIF1AY UBQLN4 GCA GATAD1 CHRNA7 ZNF804A ANKHD1 ITGB4 GGA2 ZBTB32 CDRT15P3 CREM SEMA4G
SF1 SGMS1 DHRSX TOX4 DAZAP2 CIC MAGEB18 BASP1 OAZ1 RBM17 IPO8 ZCCHC13 NCOR2 RAPGEF1 FAT4 ZXDC MSX2 POM121 KLHL12 ADCY6 QRICH1 SUPT20H GPATCH8 DZIP3 ENTPD6
NARS1 RBFOX2 ARID5A TDP2 SLC4A2 ATP1A3 RCN1 STAC2 CST3 GFI1 GCFC2 MSMO1 EIF3F ATXN2L KAT6A CPSF7 SETD6 FUBP3 ZNF609 R3HDM2 SUGP2 ST6GALNAC6 KCTD15 TRIP6 ZSWIM8
HSPA1B MLST8 RAPGEF4 DOCK5 MYO18A DCTN3 PEPD ZHX2 SREBF1 TOLLIP TRIM32 YWHAE RAI2 OTX2 RBPJ H3C2 TCEANC CAMK2B UNK BAALC IST1 TRAF2 IMMT VSNL1 ESRRA
BTG3 PTGDS KMT2B FYN IL34 UBE2E3 ARHGAP32 VCP WDFY3 LASP1 CLCN2 UBE2I GAPDH PRRC2B QKI PSMC3 RBPMS GSPT1 LOXL1 U2AF2 CDK6 EIF4ENIF1 ACOT7 TBC1D5 TENT5B
AHDC1 PPAT BEND2 DHX37 COIL PPP6R2 RNF31 KAT5 SUMO2 SLC6A13 PUM1 ETV4
